Disease: Bosch-Boonstra-Schaaf optic atrophy syndrome
Species: Homo sapiens
Database: Rat Genome Database disease ontology annotations
Description: A syndrome characterized by delayed development, moderate intellectual disability, and optic atrophy that has material basis in heterozygous mutation in the NR2F1 gene on chromosome 5q15.
Identifier: DOID:0112226
Synonyms: BBSOAS; NR2F1-RELATED CONDITION; NR2F1-RELATED DISORDERS; optic atrophy-intellectual disability syndrome
Parent terms: is a autosomal dominant disease; is a syndromic intellectual disability; is a syndrome; is a Hereditary Optic Atrophies; is a Developmental Disabilities
Evidence codes: IAGP association of genotype and phenotype; ISS sequence or structural similarity

Genes annotated directly (1):
- NR2F1 (nuclear receptor subfamily 2 group F member 1): IAGP from ClinVar; IAGP from OMIM; IAGP from ClinVar PMID:24462372; 4 more
